Etidronic acid
Homo sapiens, DSigDB

Evidence: approved drug, ChEMBL activity

Targets (6):
- SMPD1 (sphingomyelin phosphodiesterase 1): Potency 14125.4 nM
- CYP2C9 (cytochrome P450 family 2 subfamily C member 9)
- CYP3A4 (cytochrome P450 family 3 subfamily A member 4)
- CYP2D6 (cytochrome P450 family 2 subfamily D member 6 (gene/pseudogene))
- CYP1A2 (cytochrome P450 family 1 subfamily A member 2)
- CYP2C19 (cytochrome P450 family 2 subfamily C member 19)
